# ubiquitin-like protein peptidase activity

Organism: Homo sapiens
Source: Harmonizome dataset GO Molecular Function Annotations 2025
Set type: molecular function
Association: gene-molecular function associations from curated gene annotations
Measurement: association by literature curation

Genes (34):
- COPS4 (COP9 signalosome subunit 4)
- COPS5 (COP9 signalosome subunit 5)
- DESI2 (desumoylating isopeptidase 2)
- HINT1 (histidine triad nucleotide binding protein 1)
- OTUB1 (OTU deubiquitinase, ubiquitin aldehyde binding 1)
- OTUD5 (OTU deubiquitinase 5)
- OTULINL (OTU deubiquitinase with linear linkage specificity like)
- SENP1 (SUMO specific peptidase 1)
- SENP2 (SUMO specific peptidase 2)
- SENP3 (SUMO specific peptidase 3)
- SENP5 (SUMO specific peptidase 5)
- SENP8 (SUMO peptidase family member, NEDD8 specific)
- STAMBP (STAM binding protein)
- UCHL3 (ubiquitin C-terminal hydrolase L3)
- UFSP1 (UFM1 specific peptidase 1)
- UFSP2 (UFM1 specific peptidase 2)
- USP14 (ubiquitin specific peptidase 14)
- USP15 (ubiquitin specific peptidase 15)
- USP18 (ubiquitin specific peptidase 18)
- USP25 (ubiquitin specific peptidase 25)
- USP26 (ubiquitin specific peptidase 26)
- USP28 (ubiquitin specific peptidase 28)
- USP30 (ubiquitin specific peptidase 30)
- USP43 (ubiquitin specific peptidase 43)
- USP44 (ubiquitin specific peptidase 44)
- USP47 (ubiquitin specific peptidase 47)
- USP48 (ubiquitin specific peptidase 48)
- USP5 (ubiquitin specific peptidase 5)
- USP50 (ubiquitin specific peptidase 50)
- USP7 (ubiquitin specific peptidase 7)
- USP9X (ubiquitin specific peptidase 9 X-linked)
- USPL1 (ubiquitin specific peptidase like 1)
- YOD1 (YOD1 deubiquitinase)
- ZRANB1 (zinc finger RANBP2-type containing 1)

Link: http://amigo.geneontology.org/amigo/term/GO:0019783
